# nhr-232 (Nuclear Hormone Receptor family)

Organism: Caenorhabditis elegans
Source: GTRD 18.06
Method: at least one ChIP-seq meta-cluster of the factor in the promoter, -1000 to +100 bp from the transcription start site

Bound genes (164):
21ur-13979 ajm-1 atx-2 B0334.12 B0523.6 C04A11.t1 C04A2.11 C04A2.t1 C04C11.8 C04E7.7 C04E7.t1 C04G6.12 C05D2.16 C05D2.17 C06G1.t1 C14B9.13 C14B9.t2 C16B8.t2 C16B8.t3 C16C10.4 C27H5.9 C27H6.5 C28G1.2 C28G1.8 C28G1.9
C28G1.t1 C33G3.12 C33G3.t2 C37A2.t1 C41C4.11 C41C4.9 C46C2.8 C46F11.4 C51F7.3 C51F7.4 C53C7.t1 C53C7.t2 ccdc-47 chst-1 clec-126 clec-53 D1046.11 D1046.6 D1046.t1 dad-1 dhs-8 E03E2.t1 ears-2 ecps-1 egg-5
F12F6.11 F12F6.17 F15G9.8 F15G9.t1 F15G9.t2 F17H10.8 F17H10.t1 F28H6.7 F28H6.9 F28H6.t1 F29C4.12 F29C4.t1 F33G12.t1 F35H8.10 F35H8.t1 F36H1.17 F38E11.14 F38G1.t2 F41D9.t3 F47E1.13 F47E1.t1 F52H2.10 F52H2.t2 F55A11.10 F55A11.11
F55A11.13 F56C3.t1 F56F3.t1 F57B10.17 gst-27 H09I01.2 H09I01.4 hach-1 idhg-1 K02A4.4 K02A4.9 K02A4.t2 K06A4.13 K06A4.t1 K10H10.11 K10H10.14 K11H3.11 K11H3.9 K11H3.t2 lev-9 linc-82 M02F4.t1 M02F4.t2 M106.6 M57.t1
mir-51 mlcd-1 mom-1 mrps-28 nhr-255 nmad-1 plrg-1 R01H5.2 R01H5.t1 R04D3.t2 R04D3.t3 R12E2.18 R148.3 rnf-121 rte-1 sec-15 sls-2.4 sor-3 spe-48 spgt-1 sre-23 sup-5 T02E1.9 T03F7.14 T03F7.8
T06C12.16 T07H6.t2 T15B12.t1 T19B4.8 T19B4.9 T27A3.12 T27A3.9 T28B4.14 T28B4.t1 tre-1 twk-5 uba-5 uncp-18 W01C9.6 W03C9.9 W03G11.t1 W09G10.t2 W09G10.t3 wrt-3 Y23H5B.10 Y23H5B.7 Y37E11C.3 Y43F8C.22 Y53F4B.48 ZC455.14
ZC455.t1 ZK265.10 ZK484.10 ZK484.9 ZK563.8 ZK563.t1 ZK643.9 ZK678.11 ZK678.t1 ZK899.10 ZK899.9 ZK899.t1 ZK994.7 ZK994.t2
